Organism: Homo sapiens
Source: Enrichr
Each entry lists genes annotated to a Gene Ontology molecular function.

Gap Junction Channel Activity Involved in Cell Communication by Electrical Coupling (GO:1903763): GJA1, GJA5, GJB2, GJB6, GJC2, GJD3
Gap Junction Hemi-Channel Activity (GO:0055077): GJA1, GJA3, GJA5, PANX1, PANX2, PANX3
GlcNAc(2)-PP-Dol Mannosyltransferase Activity (GO:0120562): ALG1, ALG11, ALG12, ALG2, ALG3, ALG9
Glucokinase Activity (GO:0004340): GCK, HK1, HK2, HK3, HKDC1
Glucosidase Activity (GO:0015926): GAA, GANAB, GBA1, GBA2, GBA3, KL, LCT, MOGS
Glucosyltransferase Activity (GO:0046527): ALG6, ALG8, GBA1, GBA2, POGLUT1, POGLUT2, POGLUT3
Glucuronosyl-N-acetylgalactosaminyl-proteoglycan 4-beta-N-acetylgalactosaminyltransferase Act (GO:0047238): CHPF, CHPF2, CHSY1, CHSY3, CSGALNACT1, CSGALNACT2
Glutamate-gated Calcium Ion Channel Activity (GO:0022849): GRIA1, GRIA3, GRIK1, GRIN1, GRIN2A, GRIN2B, GRIN2D
Glutamate:sodium Symporter Activity (GO:0015501): SLC1A1, SLC1A2, SLC1A3, SLC1A6, SLC1A7
Glycerol Channel Activity (GO:0015254): AQP10, AQP11, AQP3, AQP7, AQP7B, AQP9
Glycerol Transmembrane Transporter Activity (GO:0015168): AQP1, AQP10, AQP11, AQP2, AQP3, AQP7, AQP7B, AQP9
Glycerophosphodiester Phosphodiesterase Activity (GO:0008889): ENPP6, GDE1, GDPD2, GDPD4, GDPD5
G Protein-Coupled Receptor Kinase Activity (GO:0004703): GRK1, GRK2, GRK3, GRK4, GRK6, GRK7
ER Retention Sequence Binding (GO:0046923): CEMIP, KCNIP2, KDELR1, KDELR2, KDELR3
Sulfatide Binding (GO:0120146): CLN3, CLN6, MANF, PPT1, TPP1, TREM2
Phosphorylation-dependent Protein Binding (GO:0140031): ANK2, LYN, NBN, PTPN6, SOCS2, SOCS7, TOPBP1, YWHAG
Creatine Kinase Activity (GO:0004111): CKB, CKM, CKMT1A, CKMT2, MAP4K4
RNA-DNA Hybrid Ribonuclease Activity (GO:0004523): APEX1, EXO1, FEN1, RNASEH1, RNASEH2A
Cyclic Nucleotide-Dependent Protein Kinase Activity (GO:0004690): PRKAA1, PRKACA, PRKACB, PRKACG, PRKAG1, PRKG1, PRKG2, PRKX
Histamine Receptor Activity (GO:0004969): HRH1, HRH2, HRH3, HRH4, HTR6
Histone H2A Deubiquitinase Activity (GO:0140950): BAP1, MYSM1, USP16, USP22, USP3, USP51, USP7
2-Acylglycerol O-acyltransferase Activity (GO:0003846): AWAT2, LPGAT1, MOGAT1, MOGAT2, MOGAT3
STAT Family Protein Binding (GO:0097677): CEBPA, DTX3L, EP300, H2BC9, PARP9, PPARG, PTPRT, SPI1
Histone H3K27 Methyltransferase Activity (GO:0046976): EHMT1, EHMT2, EZH1, EZH2, JARID2, NSD3
Histone H3K27me2/H3K27me3 Demethylase Activity (GO:0071558): KDM6A, KDM6B, KDM7A, PHF8, UTY
ErbB-3 Class Receptor Binding (GO:0043125): CDK5, ERBB2, ERBB3, NRG1, PIK3R1
DEAD/H-box RNA Helicase Binding (GO:0017151): AKAP8L, CASC3, DROSHA, POT1, SMAD1, SMAD3, SMAD5, SP7
Carbonyl Reductase (NADPH) Activity (GO:0004090): CBR1, CBR3, DCXR, DHRS1, DHRS2, DHRS4, DHRS4L2, DHRS7
Histone H4K16 Acetyltransferase Activity (GO:0046972): ING3, ING4, JADE1, JADE2, KAT5, KAT6A, KAT7, KAT8
Small Protein Activating Enzyme Binding (GO:0044388): PARK7, SAE1, SUMO1, UBA2, UBE2I
Histone H4K20 Methyltransferase Activity (GO:0042799): KMT5A, KMT5B, KMT5C, NSD1, NSD2, SETD4, SMYD5, TTLL12
Histone H4K20me2 Reader Activity (GO:0140005): KDM4A, L3MBTL1, L3MBTL2, MBTD1, TP53BP1, TTLL12
Histone Deacetylase Activity, NAD-dependent (GO:0017136): SIRT1, SIRT2, SIRT3, SIRT5, SIRT6, SIRT7
Histone H4K20 Demethylase Activity (GO:0035575): KDM1A, KDM7A, PHF2, PHF8, RAD23A, RAD23B, RSBN1
RRNA Methyltransferase Activity (GO:0008649): BUD23, EMG1, FBL, FBLL1, FTSJ3, MRM1, NSUN4, TRMT61B
5'-Deoxyribose-5-Phosphate Lyase Activity (GO:0051575): HMGA1, HMGA2, POLB, POLG, POLL, POLQ, XRCC5, XRCC6
Hyalurononglucosaminidase Activity (GO:0004415): CEMIP, CEMIP2, HYAL1, HYAL2, HYAL3, HYAL4, OGA, SPAM1
Histone H3K9me2/H3K9me3 Demethylase Activity (GO:0140684): KDM4A, KDM4B, KDM4C, KDM4D, KDM4E
5'-3' DNA Exonuclease Activity (GO:0035312): DCLRE1A, DCLRE1B, DCLRE1C, EXO1, EXO5, MGME1, PLD3, PLD4
Supercoiled DNA Binding (GO:0097100): ABL1, HMGB1, HMGB2, PSIP1, RPS3, TOP1

Collection: GO Molecular Function 2026
